# DICER1 (dicer 1, ribonuclease III)

Organism: Homo sapiens
Source: ChIP-Atlas target genes
Method: ChIP-seq peaks within 1 kb of the transcription start site, averaged over public experiments; at most 1,000 genes are listed

Genes ranked by mean peak score (20):
LTA4H, HSPA6, WBP4, ELF1, ILF2, NCOA7, METTL26, BCAR3, SIRT4, SHF, RPS29, VEGFA, FN1, TNRC6A, AXL, PAX3, PITX1, NOS3, INS, EFNA3
